# positive regulation of homeostatic process

Organism: Homo sapiens
Source: Harmonizome dataset GO Biological Process Annotations 2015
Set type: biological process

Any process that activates or increases the frequency, rate, or extent of a homeostatic process. (Gene Ontology, GO_0032846)

Genes (129):
- ABL1 (ABL proto-oncogene 1, non-receptor tyrosine kinase)
- ACVR1B (activin A receptor type 1B)
- ACVR2A (activin A receptor type 2A)
- ADAM8 (ADAM metallopeptidase domain 8)
- ADCYAP1R1 (ADCYAP receptor type I)
- AGT (angiotensinogen)
- AGTR2 (angiotensin II receptor type 2)
- AKAP6 (A-kinase anchoring protein 6)
- ANKRD54 (ankyrin repeat domain 54)
- ANXA1 (annexin A1)
- ARNT (aryl hydrocarbon receptor nuclear translocator)
- ARRB1 (arrestin beta 1)
- ATP6AP1 (ATPase H+ transporting accessory protein 1)
- ATRX (ATRX chromatin remodeler)
- AVP (arginine vasopressin)
- AVPR1A (arginine vasopressin receptor 1A)
- BAD (BCL2 associated agonist of cell death)
- BAK1 (BCL2 antagonist/killer 1)
- BAX (BCL2 associated X, apoptosis regulator)
- BDKRB1 (bradykinin receptor B1)
- C1QTNF12 (C1q and TNF related 12)
- C2CD2L (C2CD2 like)
- CA2 (carbonic anhydrase 2)
- CA7 (carbonic anhydrase 7)
- CAPN3 (calpain 3)
- CAV1 (caveolin 1)
- CD19 (CD19 molecule)
- CEMIP (cell migration inducing hyaluronidase 1)
- CLTRN (collectrin, amino acid transport regulator)
- CNR1 (cannabinoid receptor 1)
- CRH (corticotropin releasing hormone)
- CXCL10 (C-X-C motif chemokine ligand 10)
- CXCL11 (C-X-C motif chemokine ligand 11)
- CXCL9 (C-X-C motif chemokine ligand 9)
- DCSTAMP (dendrocyte expressed seven transmembrane protein)
- DHX36 (DEAH-box helicase 36)
- DRD1 (dopamine receptor D1)
- DRD2 (dopamine receptor D2)
- DRD3 (dopamine receptor D3)
- EDN1 (endothelin 1)
- EDNRA (endothelin receptor type A)
- EDNRB (endothelin receptor type B)
- ETS1 (ETS proto-oncogene 1, transcription factor)
- F2 (coagulation factor II, thrombin)
- F2R (coagulation factor II thrombin receptor)
- F2RL3 (F2R like thrombin or trypsin receptor 3)
- FKBP1B (FKBP prolyl isomerase 1B)
- FOXO3 (forkhead box O3)
- FSHB (follicle stimulating hormone subunit beta)
- GATA1 (GATA binding protein 1)
- GATA2 (GATA binding protein 2)
- GCG (glucagon)
- GPER1 (G protein-coupled estrogen receptor 1)
- GPLD1 (glycosylphosphatidylinositol specific phospholipase D1)
- GPR68 (G protein-coupled receptor 68)
- HCAR2 (hydroxycarboxylic acid receptor 2)
- HIF1A (hypoxia inducible factor 1 subunit alpha)
- HMGB2 (high mobility group box 2)
- HNF4A (hepatocyte nuclear factor 4 alpha)
- ID2 (inhibitor of DNA binding 2)
- IL13 (interleukin 13)
- IL1B (interleukin 1 beta)
- INHBA (inhibin subunit beta A)
- INPP5K (inositol polyphosphate-5-phosphatase K)
- ISG15 (ISG15 ubiquitin like modifier)
- KDM1A (lysine demethylase 1A)
- KNG1 (kininogen 1)
- LACRT (lacritin)
- LRP6 (LDL receptor related protein 6)
- LTBP3 (latent transforming growth factor beta binding protein 3)
- MAPK14 (mitogen-activated protein kinase 14)
- MC4R (melanocortin 4 receptor)
- METRNL (meteorin like, glial cell differentiation regulator)
- NCKAP1L (NCK associated protein 1 like)
- NPC1 (NPC intracellular cholesterol transporter 1)
- NPPB (natriuretic peptide B)
- NPR1 (natriuretic peptide receptor 1)
- NPSR1 (neuropeptide S receptor 1)
- NR1D1 (nuclear receptor subfamily 1 group D member 1)
- NR1H3 (nuclear receptor subfamily 1 group H member 3)
- OGA (O-GlcNAcase)
- OXCT1 (3-oxoacid CoA-transferase 1)
- OXT (oxytocin/neurophysin I prepropeptide)
- P2RX2 (purinergic receptor P2X 2)
- P2RX3 (purinergic receptor P2X 3)
- P2RX4 (purinergic receptor P2X 4)
- P2RX5 (purinergic receptor P2X 5)
- P2RX7 (purinergic receptor P2X 7)
- PDPK1 (3-phosphoinositide dependent protein kinase 1)
- PHPT1 (phosphohistidine phosphatase 1)
- PLA2G1B (phospholipase A2 group IB)
- PLA2G6 (phospholipase A2 group VI)
- PLCG1 (phospholipase C gamma 1)
- POT1 (protection of telomeres 1)
- PPARGC1A (PPARG coactivator 1 alpha)
- PPARGC1B (PPARG coactivator 1 beta)
- PPP3CB (protein phosphatase 3 catalytic subunit beta)
- PTGER3 (prostaglandin E receptor 3)
- PTGS2 (prostaglandin-endoperoxide synthase 2)
- RYR2 (ryanodine receptor 2)
- SEC24A (SEC24 homolog A, COPII component)
- SGIP1 (SH3GL interacting endocytic adaptor 1)
- SLC22A5 (solute carrier family 22 member 5)
- SLC27A1 (solute carrier family 27 member 1)
- SLC30A2 (solute carrier family 30 member 2)
- SMAP1 (small ArfGAP 1)
- SNCA (synuclein alpha)
- SPP1 (secreted phosphoprotein 1)
- SRI (sorcin)
- STX4 (syntaxin 4)
- SYK (spleen associated tyrosine kinase)
- TAC1 (tachykinin precursor 1)
- TACR1 (tachykinin receptor 1)
- TAL1 (TAL bHLH transcription factor 1, erythroid differentiation factor)
- TERF2 (telomeric repeat binding factor 2)
- TFRC (transferrin receptor)
- TGFB2 (transforming growth factor beta 2)
- THY1 (Thy-1 cell surface antigen)
- TINF2 (TERF1 interacting nuclear factor 2)
- TMEM64 (transmembrane protein 64)
- TNF (tumor necrosis factor)
- TNFRSF11A (TNF receptor superfamily member 11a)
- TNFSF11 (TNF superfamily member 11)
- TNKS (tankyrase)
- TNKS2 (tankyrase 2)
- TRPC1 (transient receptor potential cation channel subfamily C member 1)
- TRPC3 (transient receptor potential cation channel subfamily C member 3)
- XCL1 (X-C motif chemokine ligand 1)
- ZNF16 (zinc finger protein 16)

Link: http://amigo.geneontology.org/amigo/term/GO:0032846
